Organism: Mus musculus
Source: Gene Ontology annotations
Aspect: biological process
Evidence codes: IEA electronic annotation; IGI genetic interaction; IMP mutant phenotype; ISO sequence orthology

Genes annotated directly (8):
- Grip1 (glutamate receptor interacting protein 1): involved in, ISO
- Dlg4 (discs large MAGUK scaffold protein 4): involved in, ISO
- Dvl2 (dishevelled segment polarity protein 2): involved in, IEA
- Map3k13 (mitogen-activated protein kinase kinase kinase 13): involved in, IMP PMID:27511108
- Dvl1 (dishevelled segment polarity protein 1): involved in, ISO; IEA
- Dvl3 (dishevelled segment polarity protein 3): involved in, ISO
- Wnt5a (WNT family member 5A): involved in, IGI with UniProtKB:Q9QXQ7 (occurs in hippocampal neuron) PMID:25424568; ISO
- Fzd4 (frizzled class receptor 4): involved in, IGI with UniProtKB:Q9QZH0 (occurs in hippocampal neuron) PMID:25424568; ISO; IEA

GO term: positive regulation of neuron projection arborization
Any process that activates or increases the frequency, rate or extent of the process in which the anatomical structures of a neuron projection are generated and organized into branches.
Identifier: GO:0150012
Synonyms: positive regulation of neurite arborization; positive regulation of neurite branching; positive regulation of neuron projection branching
Parent terms: is a positive regulation of cell projection organization; is a positive regulation of developmental process; is a regulation of neuron projection arborization
Regulates: positively regulates neuron projection arborization
